Organism: Homo sapiens
Source: Harmonizome dataset GO Biological Process Annotations 2025
Set type: biological process
Association: gene-biological process associations from curated gene annotations
Measurement: association by literature curation

Genes (23):
- HOXD8 (homeobox D8)
- LEFTY2 (left-right determination factor 2)
- CDX2 (caudal type homeobox 2)
- FZD5 (frizzled class receptor 5)
- LHX1 (LIM homeobox 1)
- MESP2 (mesoderm posterior bHLH transcription factor 2)
- CDX1 (caudal type homeobox 1)
- SIX2 (SIX homeobox 2)
- SKI (SKI proto-oncogene)
- TBXT (T-box transcription factor T)
- SHH (sonic hedgehog signaling molecule)
- TASOR (transcription activation suppressor)
- RIPPLY2 (ripply transcriptional repressor 2)
- CDX4 (caudal type homeobox 4)
- CRIPTO3 (cripto, EGF-CFC family member 3)
- RIPPLY1 (ripply transcriptional repressor 1)
- CER1 (cerberus 1, DAN family BMP antagonist)
- WLS (Wnt ligand secretion mediator)
- MESP1 (mesoderm posterior bHLH transcription factor 1)
- WNT8A (Wnt family member 8A)
- DDIT3 (DNA damage inducible transcript 3)
- LEFTY1 (left-right determination factor 1)
- TBX3 (T-box transcription factor 3)

Gene set: anterior/posterior axis specification
The establishment, maintenance and elaboration of the anterior/posterior axis. The anterior-posterior axis is defined by a line that runs from the head or mouth of an organism to the tail or opposite end of the organism. (Gene Ontology, GO_0009948)
Link: http://amigo.geneontology.org/amigo/term/GO:0009948
